TRIB2 (Homo sapiens): relations recorded in curated interaction databases

TRIB2 interacts with ACACA (BioGRID) [PMID 34128473]; APP (BioGRID) [PMID 21832049]; BASP1 (IntAct/BioGRID) [PMID 32707033]; BCLAF1 (IntAct/BioGRID) [PMID 32707033]; BDH2 (IntAct/BioGRID) [PMID 28514442]; BTRC (IntAct/BioGRID) [PMID 23769673, 24211582, 25311538]; CARD16 (IntAct) [PMID 25311538]; CCDC33 (BioGRID) [PMID 33961781]; CEBPA (BioGRID) [PMID 36108635]; CHTOP (IntAct/BioGRID) [PMID 32707033]; COP1 (IntAct/BioGRID) [PMID 25311538, 28514442, 32707033, 33961781, 34646775]; CTNNB1 (IntAct) [PMID 25311538]; CUL1 (BioGRID) [PMID 24211582]; DET1 (IntAct/BioGRID) [PMID 28514442, 32707033, 33961781]; EEF1G (IntAct/BioGRID) [PMID 30021884]; GSTA4 (IntAct/BioGRID) [PMID 28514442, 33961781]; HMGA1 (IntAct/BioGRID) [PMID 32707033]; HSPA5 (BioGRID) [PMID 33414446]; HSPD1 (IntAct/BioGRID) [PMID 28514442, 33961781]; IMMT (IntAct/BioGRID) [PMID 32707033]; ISCA1 (IntAct/BioGRID) [PMID 28514442, 33961781]; KCTD21 (IntAct/BioGRID) [PMID 28514442, 33961781]; KIAA1217 (IntAct/BioGRID) [PMID 28514442, 33961781]; LRRK2 (IntAct) [PMID 24947832]; LSM14A (IntAct/BioGRID) [PMID 32707033].
TRIB2 interacts with MACROH2A1 (IntAct/BioGRID) [PMID 32707033]; METTL14 (BioGRID) [PMID 34586732]; MKI67 (IntAct/BioGRID) [PMID 32707033]; PARP1 (BioGRID) [PMID 33414446]; PARVG (IntAct/BioGRID) [PMID 32296183]; PCBP2 (BioGRID) [PMID 33414446]; POTEF (IntAct/BioGRID) [PMID 28514442, 33961781]; PPP1R12A (BioGRID) [PMID 33414446]; PRMT6 (IntAct/BioGRID) [PMID 23455924]; RALY (IntAct/BioGRID) [PMID 32707033]; RBM14 (IntAct/BioGRID) [PMID 32707033]; RPS6KB1 (BioGRID) [PMID 24089522]; RPTOR (IntAct/BioGRID) [PMID 28514442]; SAFB2 (IntAct/BioGRID) [PMID 32707033]; SLAMF7 (IntAct/BioGRID) [PMID 21988832]; SMURF1 (IntAct/BioGRID) [PMID 24089522, 25311538]; SPRED1 (IntAct) [PMID 32814053]; STK40 (IntAct/BioGRID) [PMID 28514442, 32707033, 33961781]; TCF4 (IntAct) [PMID 25311538]; TFAP4 (IntAct/BioGRID) [PMID 28514442, 33961781]; THRAP3 (IntAct/BioGRID) [PMID 32707033]; TOP2A (IntAct/BioGRID) [PMID 32707033]; TRIB1 (IntAct/BioGRID) [PMID 28514442, 33961781]; TRIM21 (BioGRID) [PMID 32913538]; UBE2E1 (IntAct/BioGRID) [PMID 28514442, 33961781].
TRIB2 interacts with UBQLN4 (IntAct/BioGRID/HPRD) [PMID 16713569].